Organism: Rattus norvegicus
Source: Gene Ontology annotations
Aspect: biological process
Evidence codes: IEA electronic annotation; ISO sequence orthology

Genes annotated directly (2):
- Dars2 (aspartyl-tRNA synthetase 2 (mitochondrial)): involved in, IEA; ISO
- Yars2 (tyrosyl-tRNA synthetase 2): involved in, ISO

Genes annotated directly: involved in, IEA (13):
Aars1 Aars2 Aarsd1 Ears2l1 Eprs1 Fars2 Farsa Gga2 Qars1 Syce2 Tars1 Tars2 Tars3

Further genes annotated to more specific terms (33):
Gatb, Nars1, Vars1, Kars1, Vars2, Wars1, Lrrc47, Gatc, Hars1, Dars1, Zmat2, Farsb, Sars2, Cars2, Lars2, Hars2, Dalrd3, Rars2, Pars2, Wars2, Rars1, Mars2, Gars1, Cars1, Nars2,
Iars2, Yars1, Qrsl1, ENSRNOG00000064147, Sars1, Mars1, Iars1, Lars1

GO term: tRNA aminoacylation
The chemical reactions and pathways by which the various amino acids become bonded to their corresponding tRNAs. The most common route for synthesis of aminoacyl tRNA is by the formation of an ester bond between the 3'-hydroxyl group of the most 3' adenosine of the tRNA and the alpha carboxylic acid group of an amino acid, usually catalyzed by the cognate aminoacyl-tRNA ligase. A given aminoacyl-tRNA ligase aminoacylates all species of an isoaccepting group of tRNA molecules.
Identifier: GO:0043039
Synonyms: aminoacyl-tRNA biosynthesis; aminoacyl-tRNA biosynthetic process; tRNA charging
Parent terms: is a tRNA metabolic process; is a amino acid activation
Child terms with annotated genes: tRNA aminoacylation for protein translation (45); glutaminyl-tRNAGln biosynthesis via transamidation (3)
